GO term: piccolo histone acetyltransferase complex
Species: Macaca mulatta
Database: Gene Ontology annotations
Description: A heterotrimeric H4/H2A histone acetyltransferase complex with a substrate preference of chromatin over free histones. It contains a subset of the proteins found in the larger NuA4 histone acetyltransferase complex; for example, the S. cerevisiae complex contains Esa1p, Yng2p, and Epl1p.
Identifier: GO:0032777
Parent terms: is a protein-containing complex
Aspect: cellular component
Evidence codes: IBA biological aspect of ancestor; IEA electronic annotation

Genes annotated directly (4):
- EPC1 (enhancer of polycomb homolog 1): part of, IBA; IEA
- EPC2 (enhancer of polycomb homolog 2): part of, IBA
- ING3 (inhibitor of growth family member 3): part of, IEA
- KAT5 (lysine acetyltransferase 5): part of, IEA
